# Barbital

Organism: Homo sapiens
Source: Harmonizome dataset DrugBank Drug Targets
Set type: drug
Association: protein-drug associations by manual literature curation
Measurement: association by literature curation

Genes (10):
- GABRA2 (gamma-aminobutyric acid type A receptor subunit alpha2)
- GRIA2 (glutamate ionotropic receptor AMPA type subunit 2)
- GABRA6 (gamma-aminobutyric acid type A receptor subunit alpha6)
- GRIK2 (glutamate ionotropic receptor kainate type subunit 2)
- CHRNA4 (cholinergic receptor nicotinic alpha 4 subunit)
- GABRA5 (gamma-aminobutyric acid type A receptor subunit alpha5)
- GABRA4 (gamma-aminobutyric acid type A receptor subunit alpha4)
- GABRA3 (gamma-aminobutyric acid type A receptor subunit alpha3)
- CHRNA7 (cholinergic receptor nicotinic alpha 7 subunit)
- GABRA1 (gamma-aminobutyric acid type A receptor subunit alpha1)

Link: http://www.drugbank.ca/drugs/DB01483
